Small_Intestine-plasma cell
Homo sapiens, Harmonizome dataset Tabula Sapiens Gene-Cell Associations

plasma cell from small intestine associated with CL_0000786 (Tabula Sapiens)

Set type: cell type
Association: gene-cell type associations by differential expression of gene across cell types
Measurement: gene expression by RNA-seq

Genes (100):
- JCHAIN (joining chain of multimeric IgA and IgM)
- DPEP3 (dipeptidase 3)
- SPAG4 (sperm associated antigen 4)
- TNFRSF18 (TNF receptor superfamily member 18)
- AMPD1 (adenosine monophosphate deaminase 1)
- DUSP5 (dual specificity phosphatase 5)
- IGLL5 (immunoglobulin lambda like polypeptide 5)
- PELI1 (pellino E3 ubiquitin protein ligase 1)
- SLAMF7 (SLAM family member 7)
- ESR2 (estrogen receptor 2)
- TNFRSF4 (TNF receptor superfamily member 4)
- SLAMF1 (signaling lymphocytic activation molecule family member 1)
- HERPUD1 (homocysteine inducible ER protein with ubiquitin like domain 1)
- IRF4 (interferon regulatory factor 4)
- SSR4 (signal sequence receptor subunit 4)
- MEI1 (meiotic double-stranded break formation protein 1)
- BIRC3 (baculoviral IAP repeat containing 3)
- TBCEL (tubulin folding cofactor E like)
- CD27 (CD27 molecule)
- RAB30 (RAB30, member RAS oncogene family)
- TNFRSF17 (TNF receptor superfamily member 17)
- NUGGC (nuclear GTPase, germinal center associated)
- ANKRD28 (ankyrin repeat domain 28)
- ITGB7 (integrin subunit beta 7)
- PDE4B (phosphodiesterase 4B)
- DERL3 (derlin 3)
- MYH15 (myosin heavy chain 15)
- KIF19 (kinesin family member 19)
- OSBPL3 (oxysterol binding protein like 3)
- UBE2QL1 (ubiquitin conjugating enzyme E2 QL1)
- KCNK9 (potassium two pore domain channel subfamily K member 9)
- SERPINB9 (serpin family B member 9)
- IL5RA (interleukin 5 receptor subunit alpha)
- FKBP11 (FKBP prolyl isomerase 11)
- IZUMO4 (IZUMO family member 4)
- CTSW (cathepsin W)
- JSRP1 (junctional sarcoplasmic reticulum protein 1)
- ISG20 (interferon stimulated exonuclease gene 20)
- GPRC5D (G protein-coupled receptor class C group 5 member D)
- ODF1 (outer dense fiber of sperm tails 1)
- GNG7 (G protein subunit gamma 7)
- FKBP2 (FKBP prolyl isomerase 2)
- BFSP2 (beaded filament structural protein 2)
- WNT10A (Wnt family member 10A)
- ANKRD37 (ankyrin repeat domain 37)
- OR2K2 (olfactory receptor family 2 subfamily K member 2)
- OXCT2 (3-oxoacid CoA-transferase 2)
- ICAM3 (intercellular adhesion molecule 3)
- CPNE5 (copine 5)
- MZB1 (marginal zone B and B1 cell specific protein)
- IGLL1 (immunoglobulin lambda like polypeptide 1)
- BCL2L11 (BCL2 like 11)
- RASGRP3 (RAS guanyl releasing protein 3)
- ABCB9 (ATP binding cassette subfamily B member 9)
- CREB3L2 (cAMP responsive element binding protein 3 like 2)
- BMP6 (bone morphogenetic protein 6)
- PNOC (prepronociceptin)
- MOB3A (MOB kinase activator 3A)
- FBXW7 (F-box and WD repeat domain containing 7)
- EHMT1 (euchromatic histone lysine methyltransferase 1)
- RRAD (RRAD, Ras related glycolysis inhibitor and calcium channel regulator)
- CD38 (CD38 molecule)
- DRC9 (dynein regulatory complex subunit 9)
- PTCH2 (patched 2)
- PHACTR1 (phosphatase and actin regulator 1)
- SDR42E2 (short chain dehydrogenase/reductase family 42E, member 2)
- ANKRD20A1 (ankyrin repeat domain 20 family member A1)
- RAPGEF1 (Rap guanine nucleotide exchange factor 1)
- EIF2AK3 (eukaryotic translation initiation factor 2 alpha kinase 3)
- SPCS2 (signal peptidase complex subunit 2)
- GOLGA8S (golgin A8 family member S)
- PRDX4 (peroxiredoxin 4)
- UBE2J1 (ubiquitin conjugating enzyme E2 J1)
- EIF2AK4 (eukaryotic translation initiation factor 2 alpha kinase 4)
- CYBA (cytochrome b-245 alpha chain)
- BCAS2 (BCAS2 pre-mRNA processing factor)
- FCRL5 (Fc receptor like 5)
- IL2RG (interleukin 2 receptor subunit gamma)
- CRELD2 (CRELD disulfide isomerase 2)
- YPEL5 (yippee like 5)
- EZR (ezrin)
- ASNS (asparagine synthetase (glutamine-hydrolyzing))
- SEC11C (SEC11 homolog C, signal peptidase complex subunit)
- QPCTL (glutaminyl-peptide cyclotransferase like)
- DENND6B (DENN domain containing 6B)
- VOPP1 (VOPP1 WW domain binding protein)
- COL24A1 (collagen type XXIV alpha 1 chain)
- ANKRD53 (ankyrin repeat domain 53)
- SLC17A9 (solute carrier family 17 member 9)
- CHAC1 (ChaC glutathione specific gamma-glutamylcyclotransferase 1)
- FICD (FIC domain protein adenylyltransferase)
- TRIB1 (tribbles pseudokinase 1)
- DDIT4 (DNA damage inducible transcript 4)
- HMCES (5-hydroxymethylcytosine binding, ES cell specific)
- LMF1 (lipase maturation factor 1)
- WDR64 (WD repeat domain 64)
- ST8SIA4 (ST8 alpha-N-acetyl-neuraminide alpha-2,8-sialyltransferase 4)
- KCNN3 (potassium calcium-activated channel subfamily N member 3)
- SLC7A5 (solute carrier family 7 member 5)
- DNAJC1 (DnaJ heat shock protein family (Hsp40) member C1)
